Organism: Bos taurus
Source: Gene Ontology annotations
Aspect: biological process
Evidence codes: IEA electronic annotation

Genes annotated directly: involved in, IEA (4):
BICD1 CEP250 GSK3B NUP62

GO term: positive regulation of protein localization to centrosome
Any process that activates or increases the frequency, rate or extent of protein localization to centrosome.
Identifier: GO:1904781
Synonyms: positive regulation of protein localisation to centrosome; up regulation of protein localisation to centrosome; up regulation of protein localization to centrosome; up-regulation of protein localisation to centrosome; up-regulation of protein localization to centrosome; upregulation of protein localisation to centrosome
Parent terms: is a positive regulation of protein localization; is a regulation of protein localization to centrosome
Regulates: positively regulates protein localization to centrosome
